PPARD (Homo sapiens): relations recorded in MSigDB transcription factor motif sets

PPARD has its expression controlled by ATF1; NR1H3; PAX2; RXRB; SP3; STAT5A; STAT5B; TFAP2A.